# PMC2679127__F2

Organism: Homo sapiens
Source: Harmonizome dataset PFOCR Pathway Figure Associations 2024
Set type: pathway
Association: protein-pathway associations extracted from figures in published literature
Measurement: association by literature curation

PRRs and their corresponding ligands (Pathway Figure Optical Character Recognition, )

Genes (11):
MYD88 NOD2 TLR1 TLR10 TLR3 TLR5 TLR6 TLR7 TLR9 TOLLIP TRAF6

Study: PMC2679127
Link: https://pfocr.wikipathways.org/figures/PMC2679127__F2.html
